monocarboxylic acid catabolic process (GO:0072329)
Caenorhabditis elegans, WormEnrichr library GO Biological Process AutoRIF

Set type: genes linked to the term through PubMed papers that mention both

Genes (9):
catp-6 slcf-1 aak-2 pha-4 sir-2.1 gem-1 daf-18 hsf-1 gon-2
